# histone H3R2 demethylase activity

Organism: Gallus gallus
Source: Gene Ontology annotations
Aspect: molecular function
Evidence codes: IEA electronic annotation; ISS sequence or structural similarity

Catalysis of the removal of the methyl group from a modified arginine residue at position 2 of the histone H3 protein. This is a dioxygenase reaction that is dependent on Fe(II) and 2-oxoglutarate.

Genes annotated directly (1):
- JMJD6 (arginine demethylase and lysine hydroxylase): enables, IEA; ISS

Identifier: GO:0033746
Synonyms: histone demethylase activity (H3-R2 specific); histone H3-methyl-arginine-2 demethylase activity; histone H3-R2 demethylase activity; histone H3R2me demethylase activity
Parent terms: is a 2-oxoglutarate-dependent dioxygenase activity; is a histone H3 demethylase activity
